GO term: alpha-aminoacyl-tRNA binding
Species: Bos taurus
Database: Gene Ontology annotations
Description: Binding to an alpha-aminoacyl-tRNA.
Identifier: GO:1904678
Parent terms: is a RNA binding
Aspect: molecular function
Evidence codes: IEA electronic annotation

Genes annotated directly (2):
- GTPBP1 (GTP binding protein 1): enables, IEA
- NEMF (nuclear export mediator factor): enables, IEA
